Set: osmosensory neuron(WBbt:0008433)
Species: Caenorhabditis elegans
Database: WormEnrichr library Anatomic Associations WormBase 2018
Set type: genes associated with an anatomical structure

Genes (98):
tyra-2 nlp-3 daf-2 ttx-7 ser-5 arrd-17 srh-10 unc-8 nphp-4 ocr-2 srh-18 hda-3 gpa-1 kin-29 octr-1 K07C11.10 sri-14 peli-1 srz-1 gpa-11 gpa-14 rgs-3 nphp-1 ntr-1 tub-1
srx-47 mps-1 ser-1 ntr-2 jbts-14 kqt-3 cam-1 pnc-1 hda-4 Y55D5A.1 dyf-2 ift-81 mapk-15 tbb-4 egl-4 daf-25 glp-1 lin-11 npr-2 gpa-13 nhr-79 pkc-1 dyf-11 mks-5 lite-1
ser-3 dcar-1 unc-103 tax-6 gpa-6 che-7 nlp-15 ceh-13 egl-43 dpy-14 sru-38 trpa-1 odr-3 die-1 C33A12.4 dyf-3 qui-1 nsy-7 srv-11 arrd-4 odr-4 sra-6 R102.2 eat-4 mef-2
inx-19 grk-2 ins-1 osm-3 selt-1.1 ugt-56 tmc-1 arr-1 osm-9 srd-16 odr-8 gpc-1 unc-42 flp-21 hlh-2 cank-26 gpa-15 osm-10 npr-1 maph-9 mir-124 grld-1 kvs-1
